GO term: vesicle transport along actin filament
Species: Saccharomyces cerevisiae S288C
Database: Gene Ontology annotations
Description: Movement of a vesicle along an actin filament, mediated by motor proteins.
Identifier: GO:0030050
Parent terms: is a actin filament-based movement; is a actin filament-based transport; is a vesicle cytoskeletal trafficking
Aspect: biological process
Evidence codes: IMP mutant phenotype; NAS non-traceable author statement

Genes annotated directly (4):
- CMD1 (calmodulin): involved in, NAS PMID:11381095
- MLC1 (Mlc1p): involved in, NAS PMID:11381095
- MYO2 (myosin 2): involved in, IMP PMID:10562281; NAS PMID:11381095; IMP PMID:9864365
- MYO4 (myosin 4): involved in, NAS PMID:11381095

Complexes and other annotated entities (2):
- Myosin class V complex, MYO2 variant: involved in, NAS PMID:11381095
- Myosin class V complex, MYO4 variant: involved in, NAS PMID:11381095
